Transcription factor: ZNF501 (zinc finger protein 501)
Species: Homo sapiens
Database: ChEA3 tissue library, adipose
Content: genes co-expressed with the factor in samples of this tissue

Co-expressed genes (300):
FPGT, ZBTB33, CPNE3, ETAA1, RNF170, ZNF770, ZNF354C, TTC33, ARB2A, SNRNP48, ELMOD2, OTUD6B, UFL1, DCAF17, METTL14, ZBTB6, LRRC40, EXOC5, HCFC2, TRMT1L, MYNN, SMAD5, ZNF12, RAB33B, TMX3,
NUDT21, FYTTD1, CHIC1, EFCAB7, NUP54, ASB7, SMARCAD1, TBC1D23, KRR1, ZBTB1, POLR2M, FHIP2A, STAM2, IMPACT, APPBP2, CMTR2, CGGBP1, ZBTB41, ARL5A, OXR1, SEPSECS, CEP120, DHX40, TRIM23, SREK1IP1,
ZNF230, MAP3K7, G2E3, ARHGAP12, CUL5, URI1, ZMYM1, RYK, ITCH, VEZT, RCBTB1, RBM45, PRKD3, COMMD2, FAR1, COIL, DNAJB14, SNX14, RLIG1, BIVM, SPIN1, ANKIB1, NUDT12, ZNF572, ZBTB26,
BTBD1, KCTD9, FKTN, FAM20B, EEF1AKMT2, UTP23, BBS10, NAA30, ZNF441, FAM8A1, ATAD1, CEP44, RECQL, LMBRD2, CDC27, ATF2, TRMT13, CBR4, AGPS, CEP57, ATG4C, DCUN1D4, SPIN3, AP1AR, KLHL20,
BMI1, MTREX, BRCC3, SCFD1, LIG4, BNIP2, ZNF181, TSNAX, APPL1, ABRAXAS2, NAPEPLD, FBXL3, OSTCP1, PRPF40A, TMA16, AZI2, JRKL, TM9SF3, MFSD8, ARMCX5, SOCS4, ZNF197, NKAPD1, YES1, ACTR6,
FBXO28, RBAK, ANKRA2, WDR5B, ZNF24, TFAM, SLC25A40, SLC10A7, GNG12, TAF1B, ZNF350, ALKBH8, TBCEL, ZBED8, THAP12, GABPA, CASD1, RPE, LZIC, RAB3GAP1, MSANTD4, RP3-382I10.7, ATE1, ARL1, DNAJC24,
UFM1, MBLAC2, C2orf69, CUL4A, TSN, BBS7, LAMTOR3, KLHL28, USP1, DPP8, TAF9B, TRIQK, RNF139, C11orf58, THAP1, ATP6V1C1, SPAST, ZNF597, TRAPPC6B, FZD6, TCEA1, FBXO3, TLCD4-RWDD3, ZFR, RFXAP,
NBN, SIKE1, ANKRD13C, TRMT5, PDIK1L, TWF1, TBK1, MED7, TTF1, RP11-835E18.4, PCGF6, SLC25A46, PDCD6IP, RB1CC1, CLCN3, BIRC2, SLC35A5, TSLIG2, SLC30A9, PTER, CHM, TBL1XR1, HSF2, UBA5, TMEM167B,
TRMT11, ZNF112, TOMM20, CUL2, SENP6, ZNF84, ZNF25, TMEM106B, KIAA1586, SOCS6, RAD21, POLR3F, HAUS6, NCBP2, NXT2, ODR4, AP3M2, ZNF146, SEPTIN10, LANCL1, CROT, PRKAR1A, SDAD1P1, SACM1L, ZNF449,
ABHD13, ELP2, JADE3, PJA2, TMEM168, SLU7, PCGF5, CHMP2B, SLC35B3, ZFAND1, ZCWPW2, SDAD1, ZMYM5, VPS4B, ALG6, ENOX2, TMED10, ZDHHC17, RAB3GAP2, DDX1, PLEKHF2, SKIC3, METTL18, ZNF502, ANGEL2,
SLC26A2, CILK1, USO1, ACBD5, MAGOHB, MIS18BP1, ARL14EP, WASHC4, RPAP3, ZCCHC10, PKN2, ZZZ3, DPY19L4, VPS41, PGBD1, GORAB, ZNF92, RANBP6, EIF2A, KATNBL1, TMEM181, TMEM47, PUS10, RWDD4, MAPK8,
ZNF300, CCDC77, DENR, SLC25A36, PPP2R3C, SERINC1, CNIH1, HMGN4, KLHL9, CEP20, INTS2, LRRIQ3, UBTD2, TUBE1, POGLUT3, APH1B, PCMTD1, CMPK1, SETD7, FAM114A2, KCTD18, GPRASP2, ERI1, CLIP4, FAM217B
